Organism: Rattus norvegicus
Source: Alliance of Genome Resources disease annotations
Evidence codes: IEA electronic annotation

Associated genes (1):
- Col11a1 (collagen type XI alpha 1 chain): implicated via orthology, IEA based on Col11a1 (Mmu); IEA based on COL11A1 (Hsa)

Disease: Stickler syndrome 2
A Stickler syndrome that has material basis in heterozygous mutation in the COL11A1 gene on chromosome 1p21.
Identifier: DOID:0080675
Synonyms: Stickler syndrome, beaded vitreous type; Stickler syndrome, type 2; Stickler Syndrome, Type II; Stickler syndrome, vitreous type 2; STL2
Parent terms: is a autosomal dominant disease; is a Stickler syndrome; is a vitreous detachment
